cerebellar ataxia
Homo sapiens, GenCC gene-disease validity submissions

Identifier: MONDO:0000437

Genes (6):
- PRDX3 (peroxiredoxin 3): strong (autosomal recessive, PanelApp Australia) PMID:33889951
- ZNF592 (zinc finger protein 592): limited (autosomal recessive, PanelApp Australia) PMID:20531441 PMID:26123727
- NPTX1 (neuronal pentraxin 1): strong (autosomal dominant, PanelApp Australia) PMID:34788392 PMID:35285082
- TSEN54 (tRNA splicing endonuclease subunit 54): limited (autosomal dominant, PanelApp Australia) PMID:24938831
- MTCL1 (microtubule crosslinking factor 1): limited (autosomal recessive, LiferaOmics) PMID:30548255 PMID:32961396
- CA8 (carbonic anhydrase 8 (inactive)): moderate (autosomal recessive, ClinGen) PMID:16118194 PMID:17376701
